Organism: Rattus norvegicus
Source: Rat Genome Database disease ontology annotations
Evidence codes: ISO sequence orthology

Genes annotated directly (1):
- Opn1sw (opsin 1, short wave sensitive): ISO from OMIM; ISO from ClinVar PMID:1386496

Disease: blue color blindness
A color blindness that is characterized by a selective deficiency of blue vision, has material basis in autosomal dominant inheritance of a mutation in the OPN1SW gene and is associated with a deficiency or absence of blue-sensitive cone photoreceptor function.
Identifier: DOID:11661
Synonyms: blue colorblindness; CBT; COLORBLINDNESS, TRITAN; COLORBLINDNESS, TRITANOPIC; OPN1SW-RELATED CONDITION; tritan defect
Parent terms: is a autosomal dominant disease; is a color blindness
